Gene set: Acute Glomerulonephritis AGN
Species: Homo sapiens
Database: Enrichr library MAGMA Drugs and Diseases
Set type: genes mapped to variants associated with a trait
Resource: https://github.com/nybell/drugsets/tree/main/DATA/GENESETS

Genes (12):
CA14, CA1, CA12, CA4, SLC12A1, CA7, NPPA, MMP3, AGT, ACE, CA2, SLC12A3
